Organism: Homo sapiens
Source: Harmonizome dataset Pathway Commons Protein-Protein Interactions
Set type: interacting protein
Association: protein-protein associations from low-throughput or high-throughput protein-protein interaction data
Measurement: association by data aggregation

Genes (17):
CCNB1, CCNB2, CDK1, ESPL1, HLA-DPA1, HLA-DPB1, HLA-DQA1, HLA-DQA2, HLA-DQB1, HLA-DQB2, HLA-DRA, HLA-DRB1, HLA-DRB3, HLA-DRB4, HLA-DRB5, STAG2, STAU1

Gene set: KIF2B
kinesin family member 2B.  (NCBI Entrez Gene Database, 84643)
Link: http://www.ncbi.nlm.nih.gov/gene/84643
